Organism: Homo sapiens
Source: Enrichr library Rummagene signatures
Set type: gene sets mined from supplementary tables of open-access papers
Resource: https://rummagene.com/

Labelled down (16):
- ARRDC3 (arrestin domain containing 3)
- CCL4 (C-C motif chemokine ligand 4)
- CCL4L1 (C-C motif chemokine ligand 4 like 1)
- CCL4L2 (C-C motif chemokine ligand 4 like 2)
- CD55 (CD55 molecule (Cromer blood group))
- CTLA4 (cytotoxic T-lymphocyte associated protein 4)
- CTSC (cathepsin C)
- EZR (ezrin)
- FOS (Fos proto-oncogene, AP-1 transcription factor subunit)
- KLRB1 (killer cell lectin like receptor B1)
- LCP1 (lymphocyte cytosolic protein 1)
- MAF (MAF bZIP transcription factor)
- PABPC1 (poly(A) binding protein cytoplasmic 1)
- PABPC3 (poly(A) binding protein cytoplasmic 3)
- PDCD1 (programmed cell death 1)
- ZEB2 (zinc finger E-box binding homeobox 2)

Gene set: PMC9589005-mmc2.xlsx-DP DN 8-Unnamed 0
Study: PMC9589005
